Organism: Homo sapiens
Source: miEAA, miRPathDB GO Biological process mature

microRNAs (1):
- hsa-miR-296-3p

microRNA set: regulation of ER to Golgi vesicle-mediated transport
